Organism: Homo sapiens
Source: Harmonizome dataset HMDB Metabolites of Enzymes
Set type: metabolite
Association: protein-metabolite associations by manual literature curation
Measurement: association by literature curation

Genes (34):
PNLIP, CPT2, APOB, CPT1A, LPL, LIPF, SLC27A1, LIPC, APOE, MTTP, CD36, P4HB, PNPLA4, CES1, CEL, PNPLA3, PNLIPRP2, CETP, MOGAT3, DGAT2, PLB1, APOA4, CPT1B, PNLIPRP1, MGLL,
DGAT1, APOC3, LIPG, LIPA, LIPE, APOA5, APOA1, MOGAT1, MOGAT2

Gene set: TG(22:5(4Z,7Z,10Z,13Z,16Z)/22:1(13Z)/18:4(6Z,9Z,12Z,15Z))
Link: http://www.hmdb.ca/metabolites/HMDB55015
